Organism: Gallus gallus
Source: Gene Ontology annotations
Aspect: molecular function
Evidence codes: IBA biological aspect of ancestor; IDA direct assay; IEA electronic annotation

Genes annotated directly (3):
- GCSH (glycine cleavage system protein H): enables, IDA PMID:7440563
- MMADHC (methylmalonic aciduria and homocystinuria, cblD type): enables, IBA
- ORM1 (orosomucoid 1 (ovoglycoprotein)): enables, IBA

Genes annotated directly: enables, IEA (5):
A0A8V0XVE2, ALB, DISP1, GOLGA1, RBP2

Further genes annotated to more specific terms (207):
MB, ATP11C, PFDN6, ABCA4, ABCB1, ANO6, XPO6, PARK7, EMC7, SCP2, APOA1, VTG2, SPTY2D1, OSBP, IPO13, PITPNB, VTG3, GRAMD1C, ABCG8, ATP10B, TTPA, PRELID1, ANO3, VTG1, PEX1,
ATP9B, GM2A, PRDM12, WFS1, NUBP2, NFS1, RFT1, STARD3, CBWD1, TIMM10, CCS, OSBPL8, GAS1, PFDN5, OSBPL9, OSBPL7, HBB, VMP1, LOC112532644, NUTF2, ATP8A2, CLPTM1L, OSBPL3, ABCA7, ATP9A,
ABCA3, COX17, ATP10D, KPNA2, OXA1L, TRIAP1, ABCA5, XPO7, HIKESHI, ANO4, A0A8V0YNQ4, FABP1, HBE1, OSBPL10, XPO4, PRELID3A, ABCA9, VPS72, SERINC3, IPO7, EMC3, PDZD8, TIMM22, ATP7A, IPO5,
APOA5, IFT122, CERT1, OSBPL11, LOC121107545, ATP8B2, XPO1, PITPNM1, NDUFAB1, PRELID3B, NUBPL, ABCA1, ANP32E, OSBPL2, NUBP1, MTCH1, PTCH1, CNTFR, SMARCAD1, HBE, ABCA2, KPNA5, GRAMD1B, VDAC2, ATP8B4,
PDCD2, STAR, ATP8A1, ATP8B3, A0A8V0YWF9, XKR8, XPO5, KPNA1, VPS13A, EMC2, HBA1, KPNA4, MTTPL, KPNA6, CPTP, PHETA2, OSBPL6, ABCB1LA, ARV1, CETP, IFT27, PLEKHJ1, PITPNC1, A0A8V0X293, VAT1,
CDC50A, PCTP, OSBPL5, ABCA13, IPO11, CALR, PITPNM2, VPS13D, MFSD2A, UHRF1BP1L, NUP214, A0A8V0Y5H4, PLSCR1, C2CD2L, ABCA12, CLU, ATP11B, CHAF1A, STARD3NL, TNFAIP8L3, LOC107055991, EIF4ENIF1, NUP42, VPS13C, MMGT1,
ABCG5, TMEM63B, APLF, PITPNA, GLRX3, PLSCR5, KPNA7, HBZ, LOC107049500, IPO9, HBBR, CIDEA, MTTP, HBAD, STARD5, SERINC2, PITPNM3, PEX6, IPO8, ANKRD13C, IFT140, ISCU, SNUPN, IPO4, ABCA8,
ESYT1, TNPO3, GET4, ATP11A, TMEM41B, KPNA3, ANO9, PHETA1, NPC1, APOA4, ATP13A1, NAP1L1, ATG2A, ABCG1, COX18, EMC1, BSG, PLEKHA8, PITPNC1L, ATP8B1, PEX5, A0A8V0XAB0, EMC8, DUSP16, CIDEC,
APOB, WDR35, PFDN4, GLTP, ATG9A, PLTP, ATP10A

GO term: molecular carrier activity
Directly binding to a specific ion or molecule and delivering it either to an acceptor molecule or to a specific location.
Identifier: GO:0140104
Parent terms: is a molecular_function
Child terms with annotated genes: lipid carrier activity (114); oxygen carrier activity (8); metallochaperone activity (12); sulfur carrier activity (1); nucleocytoplasmic carrier activity (29); phosphopantetheine-dependent carrier activity (1); protein carrier activity (43)
